Abnormal Hair Shaft Morphology MP:0003809
Mus musculus, Enrichr library MGI Mammalian Phenotype Level 4 2024

Set type: genes associated with a phenotype
Resource: http://www.informatics.jax.org/

Genes (51):
- Fa2h (fatty acid 2-hydroxylase)
- Dsg4 (desmoglein 4)
- Fgf10 (fibroblast growth factor 10)
- Krt71 (keratin 71)
- Soat1 (sterol O-acyltransferase 1)
- Rhbdf2 (rhomboid 5 homolog 2)
- Krt75 (keratin 75)
- Acer1 (alkaline ceramidase 1)
- Ass1 (argininosuccinate synthetase 1)
- Cdsn (corneodesmosin)
- Ovol1 (ovo like zinc finger 1)
- Krt25 (keratin 25)
- Shh (sonic hedgehog signaling molecule)
- Scd1 (stearoyl-Coenzyme A desaturase 1)
- Krt27 (keratin 27)
- Tgfa (transforming growth factor alpha)
- Sharpin (SHANK-associated RH domain interacting protein)
- TP63
- St14 (suppression of tumorigenicity 14 (colon carcinoma))
- Foxq1 (forkhead box Q1)
- Tgm3 (transglutaminase 3, E polypeptide)
- Ctsl (cathepsin L)
- Padi3 (peptidyl arginine deiminase, type III)
- Krt17 (keratin 17)
- Foxn1 (forkhead box N1)
- Cchcr1 (coiled-coil alpha-helical rod protein 1)
- Hr (Hr, lysine demethylase and nuclear receptor corepressor)
- Aars1 (alanyl-tRNA synthetase 1)
- Foxe1 (forkhead box E1)
- Tmem79 (transmembrane protein 79)
- Nsdhl (NAD(P) dependent steroid dehydrogenase-like)
- Dnase1l2 (deoxyribonuclease 1-like 2)
- Cd109 (CD109 antigen)
- C8ORF44-SGK3
- Ksr1 (kinase suppressor of ras 1)
- Cux1 (cut-like homeobox 1)
- Hoxc13 (homeobox C13)
- Tuft1 (tuftelin 1)
- Rassf9 (Ras association (RalGDS/AF-6) domain family (N-terminal) member 9)
- Sox21 (SRY (sex determining region Y)-box 21)
- Prss8 (serine protease 8 (prostasin))
- Dsp (desmoplakin)
- Spink5 (serine peptidase inhibitor, Kazal type 5)
- Ahr (aryl-hydrocarbon receptor)
- Sp6 (trans-acting transcription factor 6)
- Dsg3 (desmoglein 3)
- Egfr (epidermal growth factor receptor)
- Zdhhc13 (zinc finger, DHHC domain containing 13)
- Slc30a4 (solute carrier family 30 (zinc transporter), member 4)
- Gata3 (GATA binding protein 3)
- Atp7a (ATPase, copper transporting, alpha polypeptide)
